Organism: Homo sapiens
Source: Harmonizome dataset GlyGen Glycosylated Proteins
Set type: glycan
Association: protein-ligand (chemical) associations curated from protein association studies
Measurement: association by literature curation

Genes (7):
- MMRN1 (multimerin 1)
- UMOD (uromodulin)
- CD59 (CD59 molecule (CD59 blood group))
- KNG1 (kininogen 1)
- PIK3IP1 (phosphoinositide-3-kinase interacting protein 1)
- WFDC2 (WAP four-disulfide core domain 2)
- PTGDS (prostaglandin D2 synthase)

Gene list: G61806WR
Link: https://glygen.org/glycan/G61806WR
